Gene set: olfactory
Species: Homo sapiens
Database: Harmonizome dataset GeneRIF Biological Term Annotations
Set type: biological term
Association: gene-biological term associations from literature-supported statements describing functions of genes
Measurement: association by literature curation

Genes (85):
- ADCY3 (adenylate cyclase 3)
- ADCY4 (adenylate cyclase 4)
- ADIPOR1 (adiponectin receptor 1)
- AGRN (agrin)
- ALDH2 (aldehyde dehydrogenase 2 family member)
- ANO2 (anoctamin 2)
- ANOS1 (anosmin 1)
- APOE (apolipoprotein E)
- APP (amyloid beta precursor protein)
- ARRB2 (arrestin beta 2)
- ATP1A3 (ATPase Na+/K+ transporting subunit alpha 3)
- BDNF (brain derived neurotrophic factor)
- C4A (complement C4A (Chido/Rodgers blood group))
- CALB2 (calbindin 2)
- CEP290 (centrosomal protein 290)
- CHD7 (chromodomain helicase DNA binding protein 7)
- CPA6 (carboxypeptidase A6)
- CRYAA (crystallin alpha A)
- DLG4 (discs large MAGUK scaffold protein 4)
- EGF (epidermal growth factor)
- ESR1 (estrogen receptor 1)
- FAF1 (Fas associated factor 1)
- FGF2 (fibroblast growth factor 2)
- FGF8 (fibroblast growth factor 8)
- GFAP (glial fibrillary acidic protein)
- GNAL (G protein subunit alpha L)
- GNRH1 (gonadotropin releasing hormone 1)
- GPR85 (G protein-coupled receptor 85)
- GSX2 (GS homeobox 2)
- HBB (hemoglobin subunit beta)
- HIF1A (hypoxia inducible factor 1 subunit alpha)
- HSPA5 (heat shock protein family A (Hsp70) member 5)
- IL6 (interleukin 6)
- INSR (insulin receptor)
- KCNA3 (potassium voltage-gated channel subfamily A member 3)
- LRRK2 (leucine rich repeat kinase 2)
- MAPT (microtubule associated protein tau)
- MIR382 (microRNA 382)
- MSLNL (mesothelin like)
- NES (nestin)
- NGFR (nerve growth factor receptor)
- NR2E1 (nuclear receptor subfamily 2 group E member 1)
- NTF3 (neurotrophin 3)
- NTRK1 (neurotrophic receptor tyrosine kinase 1)
- NTRK2 (neurotrophic receptor tyrosine kinase 2)
- NXPH1 (neurexophilin 1)
- OBP2A (odorant binding protein 2A)
- OR1G1 (olfactory receptor family 1 subfamily G member 1)
- OR2AG1 (olfactory receptor family 2 subfamily AG member 1)
- OR3A1 (olfactory receptor family 3 subfamily A member 1)
- OR51E1 (olfactory receptor family 51 subfamily E member 1)
- OR6A2 (olfactory receptor family 6 subfamily A member 2)
- P2RY1 (purinergic receptor P2Y1)
- PACS1 (phosphofurin acidic cluster sorting protein 1)
- PAX6 (paired box 6)
- PINK1 (PTEN induced kinase 1)
- PLEKHB1 (pleckstrin homology domain containing B1)
- POU2F3 (POU class 2 homeobox 3)
- PRL (prolactin)
- PROK2 (prokineticin 2)
- PROKR2 (prokineticin receptor 2)
- PRUNE2 (prune homolog 2 with BCH domain)
- PSEN1 (presenilin 1)
- PTPRS (protein tyrosine phosphatase receptor type S)
- REEP2 (receptor accessory protein 2)
- RELN (reelin)
- SCGN (secretagogin, EF-hand calcium binding protein)
- SEMA3A (semaphorin 3A)
- SHH (sonic hedgehog signaling molecule)
- SMARCA4 (SWI/SNF related BAF chromatin remodeling complex subunit ATPase 4)
- SNCA (synuclein alpha)
- SSTR2 (somatostatin receptor 2)
- STAT3 (signal transducer and activator of transcription 3)
- TAAR1 (trace amine associated receptor 1)
- TAAR2 (trace amine associated receptor 2)
- TAAR3P (trace amine associated receptor 3, pseudogene)
- TAAR4P (trace amine associated receptor 4, pseudogene)
- TAAR5 (trace amine associated receptor 5)
- TAAR6 (trace amine associated receptor 6)
- TAAR7P (trace amine associated receptor 7, pseudogene)
- TAAR8 (trace amine associated receptor 8)
- TAAR9 (trace amine associated receptor 9)
- TRPM5 (transient receptor potential cation channel subfamily M member 5)
- TSHZ1 (teashirt zinc finger homeobox 1)
- UBQLN3 (ubiquilin 3)
